# nonfunctional rRNA decay

Organism: Sus scrofa
Source: Gene Ontology annotations
Aspect: biological process
Evidence codes: IEA electronic annotation

An rRNA catabolic process that results in the targeted detection and degradation of aberrant rRNAs contained within translationally defective ribosomes, thereby acting as a quality-control system.

Genes annotated directly (2):
- RIOK3 (RIO kinase 3): involved in, IEA
- RNF10 (ring finger protein 10): involved in, IEA

Identifier: GO:0070651
Parent terms: is a rRNA catabolic process
